Relations of Homo sapiens ID3 in MSigDB transcription factor motif sets, through Pathway Commons

ID3 has its expression controlled by ATF2; CEBPA; CEBPB; E2F1; E2F4; ELK1; ESRRA; ETS2; FOXO4; GATA1; GTF2A1; GTF2A2; LHX3; MAZ; MYB; NF1; PAX4; PGR; POU1F1; POU2F1; RB1; REPIN1; RUNX1; RXRA; SPI1.
ID3 has its expression controlled by STAT5A; TCF3; TFAP4; TFDP1; TFDP2.